Organism: Mus musculus
Source: Gene Ontology annotations
Aspect: biological process
Evidence codes: ISO sequence orthology

Genes annotated directly (1):
- Tirap (toll-interleukin 1 receptor (TIR) domain-containing adaptor protein): involved in, ISO

GO term: positive regulation of interleukin-15 production
Any process that activates or increases the frequency, rate, or extent of interleukin-15 production.
Identifier: GO:0032738
Synonyms: positive regulation of IL-15 production; up regulation of interleukin-15 production; up-regulation of interleukin-15 production; upregulation of interleukin-15 production
Parent terms: is a positive regulation of cytokine production; is a regulation of interleukin-15 production
Regulates: positively regulates interleukin-15 production
